r6 part of spinal trigeminal nucleus, pars oralis
Mus musculus (genes given as human orthologs), Harmonizome dataset Allen Brain Atlas Adult Mouse Brain Tissue Gene Expression Profiles

Set type: tissue
Association: gene-tissue associations by differential expression of gene across tissues
Measurement: gene expression by in situ hybridization

High expression (914):
ASCL2, LRRC25, ZCWPW2, MDGA2, SLAIN1, CFAP53, AOC2, ANKRD13C, ACO2, GEN1, MISO1, RNF208, EVPL, CHRAC1, SUN5, MYO1A, NUP54, TEKT5, RNASE11, TAF6L, SIGLEC1, SKP1, EVI2A, EMILIN1, APEX1,
MYH4, TBCB, TGFBRAP1, JMY, JMJD6, ANKH, HMGXB4, UGT2A3, VSNL1, PRCP, ULK1, LMNTD2, PPP2R5E, POLD3, SYT3, GALK2, THEM6, TMEM160, NFS1, C6orf47, BEST2, G6PC2, PCDHB5, FEZ1, EIF1AY,
DHX38, TMEM71, CFAP96, OR9Q1, NANS, TLR7, EP400, PGLS, MRPL45, RUNX3, BACC1, FAF1, EXO5, HDX, AMOTL2, ZNF212, PRPF6, NAT9, TNS4, NDUFS6, KBTBD11, SPRTN, SLC9A1, NCBP1, PFN2,
RRP36, SPICE1, ZNF438, OR1N2, ZSWIM8, CDKN2AIP, HSCB, HAPLN1, CST9L, CDH7, TRAPPC3, PLCD4, RSPO4, BCKDHB, PI4K2A, TANGO2, SCFD2, SIGMAR1, ADCY4, GARS1, MISP, BNIP3, PAQR9, CBX3, FGFBP3,
SDR9C7, CCDC154, PTCD3, ZKSCAN2, LRP3, NDUFB3, LYSMD2, RPL18A, NUP85, RNF216, HBP1, ZNF646, RAB10, LOC100652824, ZZZ3, EAF1, A3GALT2, PAX8, S100A3, HAPLN4, GIMAP1-GIMAP5, CRACR2B, AP1M1, SAMD4A, CENPU,
SERPINB12, ECI2, ACTL7A, DDA1, TTLL1, MRPS12, DDX56, ENTPD7, RNF157, NOL3, OTOA, ARPC5L, SMCR8, EML4, AHCYL1, ZNF322, SDHA, CGRRF1, CMC1, F10, UFM1, FLYWCH1, NFASC, BPIFC, GLRX,
TCAP, POC5, CTIF, POLR1E, EIF1AD, RBKS, SPTA1, TCAF2, M6PR, AMPH, RNF126, BRICD5, TRAF3IP3, FBLN7, FCHSD2, RNASEH2A, NDUFAF4, FBXO16, GPR18, GNG3, THBS2, TSLIG3C, ASPNAT, LAMTOR4, TMCC3,
MRTO4, KAZALD1, RPP14, PRELID3A, TIMM17A, RAB38, KCNQ4, NIT1, SKA2, PAOX, NR1I3, MAPK6, CCDC85B, TRPM2, CASP9, TRIM2, DDX59, FRAT2, RNASE6, CWF19L2, NCS1, ZC3H12C, OTOP2, ASXL2, XPO4,
GASK1B, FERMT3, ACBD6, DUSP28, MYDGF, LSG1, TMEM242, RABGEF1, DNAJC18, ERCC6L2, CTR9, OR5J2, CDC42BPG, BCL7B, ANKRD16, CCT7, OSBPL6, ST8SIA1, TPRA1, IQCF5, NDRG1, GBX2, EYA4, CYP2C8, ECSCR,
SPAG1, GPAA1, ELMOD3, HIGD1A, HIP1, OR51F2, GHITM, NEK4, SLC30A8, MGAT3, CTRB2, TULP1, REEP4, LOC101928761, TMEM25, STON2, PLPP4, CBX4, GAS2, KLHL40, BLVRA, H2AZ1, PEX14, ADTRP, LRIG2,
CEP290, C2CD3, GPR65, MUM1, ZNG1A, ING5, PTGFR, CYP4F8, GSC, NECTIN4, TNMD, PHLDA2, NDUFV1, CHRNB1, VARS2, CAB39, ZNF691, TEN1, NMUR1, COX11, RPL4, SSTR3, ZSWIM3, STOML2, GEMIN7,
C19orf81, UBE4B, HIGD1B, MBD1, TIFAB, WDTC1, PCDHGB5, NHERF2, ZFYVE1, DDIT4, DLX3, CLTA, ZMYM1, IFT88, GLUD1, UBE2V1, USP25, SEPTIN14, KMT2B, GPANK1, SDF2, SPIRE2, KCTD15, CAMKMT, PCDHB11,
TKTL1, PATE2, C1orf216, BFAR, TGFB1I1, DGCR2, CBLC, GDPGP1, POLM, CDNF, CPM, MAP3K13, GPR84, DOK7, CHPF2, RPS19BP1, MED4, FBXO31, EMID1, DNAJC21, HABP4, FAHD1, TMEM234, ART3, ITSN1,
THNSL1, ANTXR2, TRABD, IFT172, DHX34, RSAD1, CTSE, SLC22A8, PDHB, TNK2, TPT1, LITAF, CTSB, MTUS2, SYNCRIP, ZNF217, UTP6, ERCC4, ADAMTS20, APOBR, VWA1, TTI2, DNLZ, SNPH, FAP,
MED23, SSTR5, MUCL3, GMNN, KANK4, DPP9, SSRP1, PIGH, ELOA, SLC9A8, PPA1, LDLRAP1, MTRES1, DPF2, FSAF1, SSC4D, RUVBL1, KCNJ13, EIF2B4, GLUL, NR2C2AP, TNFRSF13B, GBGT1, RANBP3, ACSL6,
KHK, POM121L2, TMEM255B, SNRPD1, RBM12, SART3, KLF8, PRSS46P, HCFC1R1, FIRRM, SLC9A7, GGACT, ARMC6, PHOSPHO1, IL18R1, LOC152586, NSD1, DOCK8, CBX8, ARMH4, SAXO6, STPG3, EIF3A, NAP1L2, THG1L,
WNT11, DRC3, VTA1, CSRP3, GUCA1B, MRPL16, NACC2, ENTPD1, OSCP1, CLUH, ARSI, TEAD2, FBXO40, CFAP263, EPRS1, SELENOT, PTTG1, TOM1L2, FCAMR, GNPDA1, CD177, NUDT21, HNRNPH2, CASTOR1, GJB5,
ACSS2, ZCCHC7, HDGF, B4GALT2, RBCK1, OGG1, ACTC1, PHF24, KIAA0513, TMEM216, ZMAT1, COPA, SUSD5, RHBDD3, ACTR10, SCYL1, TAS1R3, XAF1, NLRP10, UBQLN1, MEGF11, PAPOLA, PRKD2, HSPB2, CNFN,
ZFAND1, HCCS, RABEP2, IMPG2, F13B, DCP2, CITED1, CHGA, SLC25A20, PIGM, ZNF511, KARS1, EPHA10, TEX30, RPS18, RTP1, TRNAU1AP, CLGN, MNS1, MFSD2B, PRRT3, EZH1, LCN2, PTHLH, VPS53,
ARHGEF6, COQ6, TLX1, TNNI2, FKBP14, KGD4, OLFML3, FNTA, CGNL1, INTS2, FBXL15, PHB2, DNAJC8, MAD2L1BP, MED20, SIRT5, PPP1R9B, UEVLD, INTS1, SPATA20, HNRNPA2B1, CORO6, OTUD4, ABCA5, TRMT10B,
MTREX, CLEC6A, COPS7B, GIMAP6, MTHFD1L, KANK2, ERI2, TNFRSF21, RHOBTB1, ABCC10, ENTPD3, PARVA, TM4SF4, UPK1A, ZNF454, INTS6L, CAPRIN1, BCL2L15, ZNF764, BTRC, VAMP8, CCDC146, ASCC3, KASH5, PRSS38,
TOR1AIP1, SIRT2, PHOX2B, CNTNAP1, E2F4, GAS1, ALG1, FAM174C, SNORC, RRN3, SLC16A11, NR6A1, CTNNAL1, SYNE4, UBE2F, TERB2, SCRT1, CD320, MTPAP, MRPL46, C2orf76, MEPE, ADRM1, DCAF12L2, TOMM34,
MAP7D2, LAPTM5, TFAP2A, SERPINB1, BCO1, KRT26, CCSER2, NKIRAS2, GPT, CCR7, ZFTA, MCM7, VPS16, XCR1, TRIM37, FOXR2, FRMD5, ERAL1, LGI2, PLIN4, SZRD1, BPGM, WBP4, PRPS2, CENPL,
HOXC4, NDUFA12, RUNDC1, ATP6V1D, NDUFB6, CFAP298, GPR61, CPVL, GP6, COMMD5, PC, DYNC1I1, NUDT15, SLC25A12, JHY, TUT1, CPSF3, BAZ1B, TLCD3B, DEPDC1B, EEFSEC, NUAK1, CES3, FRRS1, CAMK2G,
ANKRD26, GATM, SVIP, CARD9, ACTB, EARS2, TIMM8B, NUDT11, BARX1, PIGZ, MTAP, SACK1E, TTC33, TMEM147, GNPAT, ZNF551, HGSNAT, CDKAL1, FZR1, GPN1, SLC38A2, BAZ2A, FGF12, R3HDML, LEP,
ERBB2, WDR72, OIT3, GNAZ, GJA8, EDARADD, PPP1R14B, TAS2R46, MYH11, ZNF597, MIDEAS, LRP12, BCAT1, YIF1A, LMOD2, FBXO48, OR2T1, BCL9L, LRP2BP, DHRS7, ELOVL3, GARIN2, TAX1BP1, HAUS3, MARCHF2,
FBXO2, CHRNG, PDS5B, DAD1, VWF, MTA3, TMEM140, KIAA0930, ALKBH6, MYBBP1A, NAALAD2, CC2D1B, TBC1D10B, TBC1D2, FBXO24, PHPT1, TBC1D12, ATMIN, NOP53, GRINA, CCDC22, MAPK8, LZTS2, SCN4B, C5AR1,
ARHGAP22, SLC60A2, GNB5, HMOX2, LPIN1, ANKRD11, KCNIP1, SRPRA, TSG101, HEXIM1, NOM1, IMPA1, CLPTM1, ADAM23, DOK4, PROKR2, TOGARAM1, TCIM, SEC14L4, STAR, SLC25A5, PGLYRP2, ASAH2, B3GALT5, NCAPH2,
CAPN2, ASPHD2, FBXO3, MAPKAPK5, HHAT, SFRP1, CBLIF, RGCC, SBNO1, NUDT9, DLAT, RNMT, PDE6D, P2RY1, MAFB, DNMBP, FSCN2, ACOX2, CSAD, C5orf47, ACACB, NCAPD2, ESYT1, GMDS, SLC25A33,
CCDC89, ADCYAP1R1, SLC39A14, GUSB, PIK3R6, MRPS5, CPEB3, SURF2, TTYH2, CRISP2, MOGAT1, ARHGEF39, PREB, UBTD1, MRPL20, ADGRG2, ADSS1, SEC11C, GNAS, USP33, TDP2, C2CD2, ATAD2B, ELAC2, PLP1,
URGCP, KHDC4, PLEKHH1, PSTK, GPR119, APOA4, EGFL8, PCDHB15, LYPD6B, TRIM68, RGS7, DBX2, PPARG, PSAT1, INKA1, TROAP, CCL19, RARRES1, SLCO4A1, ADAMTSL3, DBP, SERPINB4, KIFC2, EIF5A2, PSTPIP2,
AP5Z1, EVI2B, NOL8, ABCB9, PRSS58, ATXN2, MMACHC, MAP7, PRPF8, CLIC5, PRMT3, PDZK1, BMP5, CSRNP1, GRXCR1, RPL14, OR52H1, OR13D1, ARL5A, PLA2G2C, SHH, ZNF24, CROT, CSNK2B, SLCO3A1,
LMTK1, ZNF658, FBXO36, SEPTIN10, COX6B2, SHARPIN, RILP, ERCC3, CAMTA1, ITPKC, PGBD1, NFAT5, MEDAG, TBATA, PAFAH1B1, YAE1, MFSD8, UPP1, NHP2, CAPN1, ATP6V1B1, FAM241B, TMEM35A, TBXA2R, COL4A6,
SLC38A9, SLC25A36, ZNF358, AIFM1, TBX22, FCHSD1, H2AJ, KLF7, FASTKD1, GPR152, HOXA5, GCM1, PAQR4, HSH2D, ABCG1, MFSD6, MLXIP, FLI1, MCTS1, HSPA4L, MRPS2, DPYS, ODAD3, TMEM245, SLC12A2,
GABRA3, ENDOV, PLK1, GALNT11, RBM19, CHMP1A, WDR38, MPPE1, CRB2, WNK1, ZNF383, VPS37C, NUTF2, TMEM63A, PLK4, IKBKB, CHGB, AKAP6, PAN2, FBN2, MMS22L, SI, SFMBT2, GTF2F2, KPNA1,
NTF4, RANBP10, KLC2, ADAM33, FBN1, SLC7A7, PDCD6IP, PPIB, EFCAB14, SMS, NR1D1, IL17RC, GPR68, SEMA3D, ANKIB1, PNPLA6, LOC101928991, OR5I1, PGBDF, BFSP1, FUNDC1, RCBTB1, MCM5, HSD17B7, TAF4B,
IQSEC3, CD274, ADPRHL1, CDHR3, TMEM238, BACE1, AP1S3, RAB2B, MECR, MRRF, PRXL2C, C16orf95, NUPR2, KRT222

Low expression (672):
TMEM179B, LRTM1, SIL1, FAM181B, ADAM10, TPD52, FAM229B, DAPP1, CCDC17, NXPE4, ANKRD44, ZFP36L2, ARPC3, AVL9, SERPINB7, NADK, TLCD2, LRRD1, RYBP, GJB4, PTPRN2, ZNF790, SYT9, KLHDC8B, KLRB1,
FAM76A, POPDC1, CPA3, TNFSF8, CFAP95, BTBD7, TBXT, TNFSF15, FBXO17, TNFSF4, IFNE, CDC42EP4, PCP2, KPRP, CUZD1, TOLLIP, RHBDL1, GSX2, FMNL3, GTF3A, FERRY3, CGREF1, CASR, HDDC3, AGR2,
PTPRO, KCNMB4, LRRC8D, ESYT2, PHYH, AGR3, PHF13, CCR6, PGRMC2, AREL1, MFSD11, CSGALNACT1, GUCY1B1, PDE5A, SPN, PIK3C2G, CAMKK2, SIN3A, PTK2B, SYT5, SLC2A13, NOL4L, PTPN1, CBLL1, ADCY6,
ABHD14A, IGHMBP2, DNAL4, COMMD2, IHO1, RGL3, FER, EPS15, TSPAN31, POLDIP3, SRSF2, MCFD2, MPZL3, SH3PXD2A, POLL, ALPK3, TLN1, SSR4, PTPRU, PPRC1, HIPK1, GABRD, CRYM, PMEPA1, HNF1A,
NODAL, MYBPC3, SAMD12, HEY1, PRR14, LRRC36, DAPK1, IRX1, KRT40, CFAP141, NBEA, ABL2, DCTN4, HEATR5A, ADAMTS15, SLC9A2, OSBP, FAM117B, COPZ2, MFAP3, SOX12, CNPY4, FLRT1, CABYR, TMEM74,
RREB1, CLPX, SSBP1, ANKRD1, ORC6, COL18A1, ZNF25, ARL6IP5, IRF7, LIMD1, CIMIP6, MAP3K2, HEMGN, SNAI1, RNF151, SLIT3, P4HA1, SLC1A7, TFCP2L1, TMEM209, DCAF5, OPN4, ZNF462, PLEKHM3, ME3,
BEX4, TRUB1, SAYSD1, PITPNM3, MYO3A, PHF3, CYC1, DMBT1, RNF10, OPN3, MBD6, CRYL1, RCOR2, OR11H6, MARCHF4, TRMT1, SYN2, CCDC97, LRRN2, ENOPH1, PDGFC, RAB11FIP3, NTN4, TSPOAP1, UBALD2,
PXYLP1, DLGAP5, CDH11, AGO1, NLRP6, FXR2, VLDLR, FAM91A1, SHISA2, AMT, LURAP1, CHMP2A, LYRM4, NIN, VPS33A, TMED10, RGS8, RD3, SYNPO, HES1, AKT2, AMBP, PSME3IP1, NOS3, TAF1,
GARIN5B, TRIM21, KCTD19, MORC2, ART1, PSPN, PHF2, ZWINT, DYNLRB2, ADAMTS8, ATG9B, SLCO1A2, TOE1, LAMP2, PCDHB1, SEMA6C, MTA1, FADS2, TMEM200A, ZSCAN29, WDPCP, ANKS1B, GLI1, GATA3, PRSS37,
CARD6, ZSCAN22, TMED1, SLC35A1, RPL3L, NAGS, RAB20, STK32B, DRC1, CPNE8, KCNG3, ALG10, LDHA, FANCL, CHD5, BRIP1, FEM1B, LCN12, TSSC4, MDM4, C6orf141, GPR4, HPCAL4, ALDH4A1, PRRC1,
ZNF428, SURF6, SEC61B, GLB1, TRPS1, B3GALT4, AKNA, SPINT2, ITGA1, RBM7, CTH, SESTD1, EHHADH, CPLANE2, ZMYND8, MPEG1, MYO1B, CCND1, EBPL, PCBP4, ADAMDEC1, COL6A2, EDC4, COPZ1, CACNB3,
C8orf76, PIERCE2, GPBAR1, P2RX2, TBX6, MEX3D, RTKN2, TMEM38A, CDK5, CXCL2, FAM81B, MARCHF10, WT1, FBXL16, RPL27A, MICU2, PCDHGA7, MINDY1, ARPC2, ESF1, GRIA1, STK38, SNX6, ATAD5, FOXP4,
KIF23, RNASE9, UXT, FAM120C, RAB1A, LLPH, RHOC, RAB11FIP4, PPP1R1B, MBD4, SLC1A3, HELZ, SMAD5, PEX11B, TNR, MEA1, ANKS3, TMC3, UGT3A1, MTTP, GRM1, ZNHIT2, TRPC3, SPATA24, CDK5RAP3,
DAO, PEA15, IGSF8, RPL31, PPP1R18, ARFGAP2, RTL4, USP28, CCDC27, TBC1D10C, CD300LG, GAPT, SYT6, RBM12B, PROX1, SLC25A21, MORN1, RFC5, SAXO5, SREBF2, CCDC138, SUN1, LRP4, GIGYF2, STX12,
GAMT, STX5, ACKR2, MAOA, NELL2, AK7, TAF12, XPNPEP1, HSPA12B, GLT1D1, ROS1, GGPS1, FOSB, RDH10, GPR160, PLCH1, PNISR, ZC2HC1B, ZER1, GRIP1, FRY, KHSRP, CAMK2B, NEK6, HEPHL1,
RGL1, CLPS, TSPAN11, NRARP, SELENOV, NFE2L1, TMEM151A, TRMT9B, SYCE3, EGR3, CXCR4, SMOX, EFNA2, BUB3, LRRC19, UPF3B, CABP5, SCN7A, MYO3B, FXR1, MANSC1, BANF1, TNFAIP3, TFAP2C, TMEM138,
GTF3C1, CCNY, CHST10, CACNA1D, RNASE10, GPR153, UCK1, RPL30, NSD3, SPCS2, RPAP3, NOBOX, LOC102723899, CHRNA10, ESYT3, EEF1B2, C7, PGR, NOTO, RIPK3, SLC10A5, PDPN, CDIPT, LAMP3, SPRYD3,
CHAC1, ANKRD39, ST6GAL2, SMAP2, RAB3C, SAP30BP, TMEM201, OAF, ZFP36, OXSM, SPATS1, ARHGEF17, RXRG, ZDHHC7, THEMIS, ARID3B, ATP6V1F, BAIAP2, SLC10A6, ANKRD52, C4orf36, DNASE1L2, SLC25A42, SMIM23, NFYA,
NR2C2, RPS3, MAPK4, FGF3, CEND1, ZNF319, PHC1, HSPA2, PI4KA, NEURL2, TSKU, VHL, CBFA2T3, CYP7B1, TBC1D8, SRSF3, CNTNAP3, CASP2, RSPH3, SLC41A2, SEC22A, AJUBA, IGSF21, FANCB, HOXA6,
FOXF2, C12orf57, SYNGAP1, SLC35F1, TMEM121, FFAR3, PGAP1, PEX11G, CLP1, CCDC178, LDB1, ARL2BP, SEMA3C, FYB1, RPS15A, EPHX2, NME6, CTBS, RFX2, SARAF, SGSM2, GDA, GPI, LARS2, RBM15,
WFDC1, KRTAP15-1, GPR22, ADGRA1, LTBR, HMCES, HSD17B14, ADAMTS9, GALNT16, MALL, TMEM212, E2F7, RRP15, MBOAT7, ARK2C, COL25A1, NAGLU, CEBPE, TMEFF2, XYLT2, DSG4, SMC1B, CBY1, UTP18, KCTD21,
GPA33, ENPP5, BRINP2, NEDD8, TGS1, RASL11A, CDH9, PRMT2, EXOC3, CELF4, GRIK5, TMEM109, IKZF2, SLC16A7, RETREG2, CWC22, ZFP92, STX11, LINGO2, SENP2, CRMP1, KCNA4, TAB1, GOLM2, CFAP251,
LOC102723903, VGLL2, CTRC, CPSF7, TEX36, MIXL1, CLDN23, SH3D19, DRD1, TGFBR3, TBX3, SPRY4, SMPDL3A, SLC25A44, PIANP, DNAH6, HNRNPC, ARMC10, PDK1, IDH1, PIGY, FLRT3, VAMP3, RNF215, DZIP1L,
THAP12, MTMR4, DLGAP3, SDK2, RTN1, EME1, ADAM30, EIF5A, GORASP2, MRPL50, NAGK, THNSL2, DCAF7, SETDB2, CEP95, NEURL4, QTGAL, PPP1R2, GPR83, MAMDC2, CIRSR, SNTG2, CREB3, SLC44A5, OR5A1,
OR2AG1, TRIP6, PRLHR, ARRDC5, QRFP, ENKUR, STAU2, KCND3, SH3KBP1, HSBP1, KANK1, CNPY3, DRAM1, CD163, DUSP13B, ACTR1B, CACNA2D1, MED16, BBS1, KBTBD7, MKRN2OS, PLCD3, GJC1, TENT2, CFAP45,
ETFDH, C5orf34, NUDCD1, STEAP3, GSTP1, SLC66A2, MRGPRE, ANAPC16, MSR1, TPM3, RRAS2, EMX2, BMP8A, ACTN1, KRABD3, CEP89, FANCD2OS, SH3BGRL3, REM1, MSI1, GEMIN6, KANSL2, PPIC, NPR3, ZFAND3,
AJAP1, PTK2, CAPN10, EPOR, LIMS2, SLC8B1, NT5C2, MON1B, ATP6V1G2, SCML4, UNC80, VAMP4, ZW10, MOV10L1, BBX, SSMEM1, MYOCD, LCA5, PDZRN4, GIPC1, MAP3K5, PCMTD2
